# TBX2

Organism: Homo sapiens
Source: Harmonizome dataset Pathway Commons Protein-Protein Interactions
Set type: interacting protein
Association: protein-protein associations from low-throughput or high-throughput protein-protein interaction data
Measurement: association by data aggregation

T-box 2. This gene is a member of a phylogenetically conserved family of genes that share a common DNA-binding domain, the T-box. T-box genes encode transcription factors involved in the regulation of developmental processes. This gene product is the human homolog of mouse Tbx2, and shares strong sequence similarity with Drosophila omb protein. Expression studies indicate that this gene may have a potential role in tumorigenesis as an immortalizing agent. Transcript heterogeneity due to alternative polyadenylation has been noted for this gene. [provided by RefSeq, Jul 2008] (NCBI Entrez Gene Database, 6909)

Genes (7):
- LZTR1 (leucine zipper like post translational regulator 1)
- NKX2-5 (NK2 homeobox 5)
- SUMO1 (small ubiquitin like modifier 1)
- EGR1 (early growth response 1)
- CEBPE (CCAAT enhancer binding protein epsilon)
- PML (PML nuclear body scaffold)
- ONECUT1 (one cut homeobox 1)

Link: http://www.ncbi.nlm.nih.gov/gene/6909
